skiddy
Caenorhabditis elegans, WormBase phenotype annotations

Apparently normal sinusoidal movement, but appear to have poor traction on the agar surface of a culture plate.

Identifier: WBPhenotype:0001209
Parent terms: is a spastic locomotion

Genes whose perturbation gives this phenotype (16):
- 21ur-15611 (ncRNA): (allele) WBPaper00035194
- 21ur-8828 (ncRNA): (allele) WBPaper00035194
- bus-12 (uncharacterized protein): (allele) WBPaper00029153; (allele) WBPaper00037686
- bus-16: (allele) WBPaper00026735
- bus-17 (Hexosyltransferase): (allele) WBPaper00026735; (allele) WBPaper00029153; (allele) WB:WBVar00145053
- bus-18 (Lysophosphatidylinositol acyltransferase 10): (allele) WBPaper00026735
- bus-19 (VTT domain-containing protein): (RNAi) WBPaper00028877
- bus-4 (N-acetylgalactosaminide beta-1,3-galactosyltransferase): (allele) WBPaper00026735; (allele) WBPaper00037686
- bus-5 (dTDP-D-glucose 4,6-dehydratase): (allele) WBPaper00026735; (allele) WB:WBVar00144919
- bus-8A (Ovule protein): (allele) WBPaper00031667
- bus-8B (Alpha-1,3/1,6-mannosyltransferase ALG2): (allele) WBPaper00026735; (allele) WBPaper00031667; (RNAi) WBPaper00045573
- cuti-1 (Protein cuti-1): (RNAi) WBPaper00033062
- glf-1 (Amine oxidase domain-containing protein): (allele) WBPaper00035194
- pst-1 (Adenosine 3'-phospho 5'-phosphosulfate transporter 1): (allele) WBPaper00036358
- srf-10: (allele) WBPaper00026735
- srf-3 (UDP-galactose/UDP-N-acetylglucosamine transporter srf-3): (allele) WBPaper00026735; (allele) WBPaper00029153
